Organism: Homo sapiens
Source: ChEA3 tissue library, upper GI
Content: genes co-expressed with the factor in samples of this tissue

Co-expressed genes (300):
RP11-757C15.4, MVB12A, RP11-161H23.8, MSX2, NRIP3, KRT8P51, ATAD2B, ZNF449, ENPP7P10, NOL8, RPUSD2, GAS1, IL17B, ZNF559-ZNF177, HSPA1A, ACOX3, PTMAP8, RP11-261C10.7, METTL6, RP11-613F7.1, FOS, FAN1, FRMD8P1, PSTK, CNGA3,
PGGT1B, WHAMMP2, ABCG5, SRGAP2D, OR2A9P, FTH1P3, AC105402.3, TMEM213, RP11-558O12.1, FBXO5, GPC4, RP11-95P9.1, RP11-112N19.2, SOST, METTL15, COL24A1, DIP2B, PGAM1P5, PRX, PPP1R8, PHF21A, RP11-57C13.5, EFNB3, PMS2P3, IL17RD,
CPHL1P, GFM2, CD55, RPL21P8, DDX31, SNX7, RADIL, MSANTD2, AP000866.1, ZNF618, ANKRD36BP1, MDGA1, CLMN, CA5BP1, AC013399.3, GDF6, CHST3, FTH1P10, THUMPD3, GATAD2B, ZKSCAN8, CMB9-22P13.1, DUSP19, ZNF214, GFPT1,
TASOR2, CITED2, IER5, THSD7A, GALNT7, CYP27C1, H2BW2, FAM133CP, FREM1, RPL32P34, ZNF90P1, RP11-477G18.1, MAGOH, UFSP2, RP11-615I16.1, EMC10, TSLIG1, CTD-2369P2.12, SNIP1, STAT4, HYPK, ZFHX4, COLGALT2, PEG3, EID3,
HOXC4, KRABD3, TAF7, CYCS, IGHVII-44-3, SEC24A, JCAD, PRR5-ARHGAP8, GPCPD1, AC010240.2, ELOCP33, PIP4P2, BRCA2, SFMBT2, LEO1, RP11-377D9.1, INTS9, C10orf71, CASP14, HSPA1B, CLPX, MIR9-1HG, SCFD1, MTUS2, YBEY,
COA5, FGF1, DUSP6, HDAC6, ANKDD1B, CBX4, HMBOX1, RP11-599B13.6, PLD6, ZNF354A, KLHL23, CNNM3, RTL5, ESD, CHD1, TAFA1, TSPYL2, AC013429.5, CCN2, RRP36, SLC2A9, OTUD1, RPS2P52, RP11-159H22.1, TMEM143,
SS18L1, ZMAT4, ERLIN1, SLC9A7P1, TWIST2, PRSS35, PLEKHA5, TNRC6C, PA2G4P2, SIK1, RP11-390M11.1, TBCCD1, LYPLAL1, AP4E1, TECPR1, RPS3AP6, PHKA2, TIMCC, EPHA4, CHML, RP3-423B22.5, ZNF100, SLC33A2, LRRC3, FUT4,
RPSAP61, RP11-763B22.3, DHX40, FAM193A, CALN1, IGDCC3, FGF22, TSACC, ALMS1, FAM133B, PNPLA1, CELP, RP11-848P1.9, CFAP96, DNTTIP1, RPS18P13, AC005086.2, CDH11, PCDHGA3, CTDSPL, POC1B, FIRRM, TMEM160, RPL13AP6, AC017081.1,
AC017081.3, SOCS6, MN1, MLXIPL, ZNF99, PHF23, VWA5B1, NUP160, SEC63, SETBP1, PAF1, CDK20, ZNF300, UFM1, ARID2, CYP1B1, PSORS1C1, PPP1R9A, TBCK, LRRN2, SGCB, HSPA13, KCNH1, SRPRB, LARP4P,
DENND2A, MRPS18C, ITFG1, AC090154.1, CYP3A4, H2BC19P, ZNF876P, GLA, AHCYL1, MAU2, DDX20, SPMIP8, ROR1, UBE2M, RUNDC1, MMS19, GPANK1, MYLIP, COPS2, TMEM50A, GABRA1, DCAKD, KLHL42, RP11-428G5.7, RENBP,
ZNF215, FBXO27, ZNF207, ITPRIP, CISD1, VIL1, FFAR1, RAB3GAP2, HYCC1, NLRC3, ZNF132, LARGE1, RP11-434D12.1, LIAS, SLC24A5, GABPA, DENND5A, CHIAP2, BOLL, AQP6, AP5B1, ARRDC3, SHCBP1, SLC9A9, PATE4,
RP11-228G3.1, NCMAP, IL11, MAP3K4, HSPE1, NKAPP1, POLR3E, LPAR6, PBX1, BLZF1, AP4B1, ANKRD12, NVL, SLC51B, RPL21P39, POU5F1, DEPDC5, XPNPEP3, ZFAND6, TRIM33, ST7L, GPRASP3, NECTIN3, ISL1, UBL7

Transcription factor: ATF2 (activating transcription factor 2)
